Organism: Homo sapiens
Source: DGIdb

Targets (7):
- CHRM1 (cholinergic receptor muscarinic 1): inhibitor; ChEMBL
- CHRM2 (cholinergic receptor muscarinic 2): inhibitor; ChEMBL
- CHRM3 (cholinergic receptor muscarinic 3): inhibitor; ChEMBL
- CHRNA3 (cholinergic receptor nicotinic alpha 3 subunit): inhibitor; ChEMBL
- CHRNA4 (cholinergic receptor nicotinic alpha 4 subunit): TTD
- CHRNA7 (cholinergic receptor nicotinic alpha 7 subunit): modulator; ChEMBL
- CHRNB4 (cholinergic receptor nicotinic beta 4 subunit): inhibitor; ChEMBL

Compound: ASM-024
